Set: RUFFLE MEMBRANE
Species: Homo sapiens
Database: Enrichr library COMPARTMENTS Curated 2025
Set type: proteins located in a subcellular compartment
Resource: https://compartments.jensenlab.org/Search

Genes (57):
- EPS8L3 (EPS8 signaling adaptor L3)
- EPS8L1 (EPS8 signaling adaptor L1)
- APPL2 (adaptor protein, phosphotyrosine interacting with PH domain and leucine zipper 2)
- PLA2G4F (phospholipase A2 group IVF)
- PACSIN1 (protein kinase C and casein kinase substrate in neurons 1)
- RPS3 (ribosomal protein S3)
- EGFR (epidermal growth factor receptor)
- EEF1A1 (eukaryotic translation elongation factor 1 alpha 1)
- ITGB3 (integrin subunit beta 3)
- SNTG1 (syntrophin gamma 1)
- TIRAP (TIR domain containing adaptor protein)
- SH3YL1 (SH3 and SYLF domain containing 1)
- ARF4 (ARF GTPase 4)
- PSD3 (pleckstrin and Sec7 domain containing 3)
- PLCG2 (phospholipase C gamma 2)
- MACF1 (microtubule actin crosslinking factor 1)
- PROC (protein C, inactivator of coagulation factors Va and VIIIa)
- FAM107A (family with sequence similarity 107 member A)
- MTSS2 (MTSS I-BAR domain containing 2)
- AKT2 (AKT serine/threonine kinase 2)
- PIP5K1A (phosphatidylinositol-4-phosphate 5-kinase type 1 alpha)
- PLEKHO1 (pleckstrin homology domain containing O1)
- CLASP2 (cytoplasmic linker associated protein 2)
- PSD4 (pleckstrin and Sec7 domain containing 4)
- PPP1R9B (protein phosphatase 1 regulatory subunit 9B)
- JCAD (junctional cadherin 5 associated)
- DLC1 (DLC1 Rho GTPase activating protein)
- HIP1R (huntingtin interacting protein 1 related)
- TRPV4 (transient receptor potential cation channel subfamily V member 4)
- KCNN4 (potassium calcium-activated channel subfamily N member 4)
- ITGAV (integrin subunit alpha V)
- EPS8 (EGFR pathway substrate 8, signaling adaptor)
- SH3BGRL3 (SH3 domain binding glutamate rich protein like 3)
- IFIT5 (interferon induced protein with tetratricopeptide repeats 5)
- PLEK (pleckstrin)
- FERMT1 (FERM domain containing kindlin 1)
- PLEKHA1 (pleckstrin homology domain containing A1)
- ITGB1 (integrin subunit beta 1)
- NF2 (NF2, moesin-ezrin-radixin like (MERLIN) tumor suppressor)
- PDPN (podoplanin)
- FBXL15 (F-box and leucine rich repeat protein 15)
- GLMN (glomulin)
- TPM1 (tropomyosin 1)
- KANK1 (KN motif and ankyrin repeat domains 1)
- RIGI (RNA sensor RIG-I)
- ARHGEF2 (Rho/Rac guanine nucleotide exchange factor 2)
- PLCG1 (phospholipase C gamma 1)
- PSD2 (pleckstrin and Sec7 domain containing 2)
- INPP5K (inositol polyphosphate-5-phosphatase K)
- SPATA13 (spermatogenesis associated 13)
- EPS8L2 (EPS8 signaling adaptor L2)
- BMX (BMX non-receptor tyrosine kinase)
- RNASE1 (ribonuclease A family member 1, pancreatic)
- C2CD5 (C2 calcium dependent domain containing 5)
- WWC1 (WW and C2 domain containing 1)
- NME1 (NME/NM23 nucleoside diphosphate kinase 1)
- ABCA7 (ATP binding cassette subfamily A member 7)
